Organism: Homo sapiens
Source: Probes & Drugs

Targets (6):
- PDE1C (phosphodiesterase 1C): biochemical pActivity 5.0
- PDE1B (phosphodiesterase 1B): biochemical pActivity 5.0
- ADORA1 (adenosine A1 receptor): biochemical pActivity 4.59
- PDE1A (phosphodiesterase 1A): biochemical pActivity 5.0
- PDE3B (phosphodiesterase 3B): biochemical pActivity 5.85
- PDE3A (phosphodiesterase 3A): biochemical pActivity 5.19

Compound: OXAGRELATE
